GO term: phosphate transmembrane transporter activity
Species: Bos taurus
Database: Gene Ontology annotations
Description: Enables the transfer of phosphate ions from one side of a membrane to the other, up its concentration gradient. The transporter binds the solute and undergoes a series of conformational changes. Transport works equally well in either direction and is driven by a chemiosmotic source of energy. Secondary active transporters include symporters and antiporters.
Identifier: GO:0005315
Synonyms: inorganic phosphate transmembrane transporter activity
Parent terms: is a secondary active transmembrane transporter activity
Child terms with annotated genes: sodium:phosphate symporter activity (8); organophosphate:phosphate antiporter activity (7); phosphate:proton symporter activity (1); phosphate ion uniporter activity (2)
Aspect: molecular function
Evidence codes: IBA biological aspect of ancestor; IEA electronic annotation

Genes annotated directly (2):
- SLC25A3 (solute carrier family 25 member 3): enables, IEA; IBA
- ANKH (ANKH inorganic pyrophosphate transport regulator): enables, IEA; IBA

Genes annotated directly: enables, IEA (4):
LOC616319, SLC20A1, SLC20A2, XPR1

Further genes annotated to more specific terms (14):
- LOC530689 (solute carrier family 25 (mitochondrial carrier; phosphate carrier), member 24-like)
- SLC17A2 (solute carrier family 17 member 2)
- SLC17A6 (solute carrier family 17 member 6)
- SLC17A7 (solute carrier family 17 member 7)
- SLC25A24 (solute carrier family 25 member 24)
- SLC25A25 (solute carrier family 25 member 25)
- SLC25A41 (solute carrier family 25 member 41)
- SLC34A1 (solute carrier family 34 member 1)
- SLC34A2 (solute carrier family 34 member 2)
- SLC34A3 (solute carrier family 34 member 3)
- SLC37A1 (solute carrier family 37 member 1)
- SLC37A2 (solute carrier family 37 member 2)
- SLC37A4 (solute carrier family 37 member 4)
- UCP2 (uncoupling protein 2)
